Relations of Homo sapiens ELAPOR1 in MSigDB transcription factor motif sets, through Pathway Commons

ELAPOR1 has its expression controlled by AR; ESR1; LMO2; MAZ; MIF; MYOD1; NFE2L1; RFX1; TCF3.